GO term: nicotinamide nucleotide metabolic process
Species: Xenopus tropicalis
Database: Gene Ontology annotations
Description: The chemical reactions and pathways involving nicotinamide nucleotides, any nucleotide that contains combined nicotinamide.
Identifier: GO:0046496
Synonyms: nicotinamide nucleotide metabolism
Parent terms: is a nucleotide metabolic process; is a pyridine-containing compound metabolic process
Child terms with annotated genes: glycolytic process (24); NADP+ metabolic process (21); nicotinamide nucleotide biosynthetic process (15); NAD+ metabolic process (25)
Aspect: biological process
Evidence codes: IEA electronic annotation

Genes annotated directly (3):
- gck (glucokinase (hexokinase 4)): acts upstream of or within, IEA
- naxd (NAD(P)HX dehydratase): acts upstream of or within, IEA
- rbks (ribokinase): acts upstream of or within, IEA

Further genes annotated to more specific terms (65):
afmid aldh1l1 aldh1l2 aldoa aldob aldoc aspdh bpgm eno1 eno3 eno4 g6pd gapdh gfod3 gpd2 gpi h6pd haao hk1 hk3 hkdc1 hkdc1l idh1 idh2 ido2
kmo kynu LOC100490887 LOC100492955 LOC100493823 LOC105947067 mdh1 mdh1b nadk nadk2 nadsyn1 nampt naprt nmnat1 nmnat2 nnt nudt12 nudt17 pfkm pfkp pgam1 pgam2 pgd pgk1 pgls
pklr pkm pnp qprt rpe rpia sarm1 shpk slc25a12 slc25a13 slc25a18 slc25a22l taldo1 tkt tpi1
